Organism: Homo sapiens
Source: Enrichr
Each entry lists substrates of a kinase.

PSKH1 (PSKH1)
LATS1, PPP1R12A, CASP6, TP53 (NUAK1)
SFPQ, SPRY2, EIF4E (MKNK2)
POLR2A (CDK13)
BRSK1, WEE1, TUBG1, PRKAA1, CDC25B, CDC25C (BRSK1)
SLC12A1, WNK3 (WNK3)
TIE1, TEK (TIE1)
NTRK2, SHC3, NCAM1, KCNA3, PLCG1, FRS3, TIAM1 (NTRK2)
AXL (AXL)
ROR2 (ROR2)
RHOT1, UBA52-RPS27A-UBB-UBC, PRKN, PINK1 (PINK1)
MAP2K1, MAPK3, MAPK1, RAF1 (KSR2)
DCLK1 (DCLK1)
MLKL (RIPK3)
EFNB2, EFNB1, RRAS, EPHB2 (EPHB2)
STAT3, EPHA3 (EPHA3)
EPHA6 (EPHA6)
MAP3K3, MAPK12, MAP2K3, MAPK14 (MAP2K3)
LYN, SRC, NTRK1, KIT, ERBB2 (MATK)
GSK3B (MAP4K5)
FBXW7, YWHAE, ADAM17, CPAP, CALU, SNCA, SNCB (PLK2)
MAP2K2, CASP9, SMAD4, DUSP1, MAPK3, FOS, UBTF, KRT8 (MAP2K2)
MAPT (TTBK1)
CILK1, RPTOR, BAG6 (ICK)
TRPM6 (TRPM6)
CHRM2, MC4R, ADRB2, CCR5 (GRK7)
MAP2K4, MAP2K3, MAP3K11, PIN1 (MAP3K11)
MAPK12, STAT4, HSF4, PAK6, MAP2K6, MAPK13, MAPK14 (MAP2K6)
NEK9, NEDD1, NEK6, NEK7 (NEK9)
TRIM24 (TRIM33)
LATS1 (NUAK2)
CREB1, DYRK3, H3-3A, AKT1S1, SIRT1 (DYRK3)
WEE1, PRKAA1, CDC25C (BRSK2)
SMAD2, SMAD1, STAMBP (BMPR1B)
ADRB2, ENG, TGFBR1, TGFBR2 (TGFBR2)
YAP1, LATS1 (LATS1)
SFPQ, PLA2G4A, SPRY2, EIF4E, HNRNPA1 (MKNK1)
CAMK4, CAMK1, PRKAA1 (CAMKK2)
KLF13, ELK1, SRSF1 (PRPF4B)
SMAD3, SMAD1, CCNH, E2F1 (CDK8)

Collection: KEA 2015
